ALPHA-THALASSEMIA/MENTAL RETARDATION SYNDROME, NONDELETION TYPE, X-LINKED
Homo sapiens, Enrichr library DisGeNET

Set type: genes associated with a disease
Resource: https://www.disgenet.org

Genes (20):
ALK, ARHGAP26, ATR, ATRX, CDX2, CHGA, DAXX, H3-3A, MECP2, MEN1, MRE11, PHOX2B, PML, SMARCA1, SMARCA2, SMARCA4, SRY, TCHP, TERT, TP53
